# spermatocyte fusome

Organism: Drosophila melanogaster
Source: FlyBase phenotype annotations (phenotypic class, or the anatomical structure affected)

Fusome found in the cytoplasm of the spermatocyte.

Genes whose perturbation gives this phenotype (8):
- ctp (cut up): ctp<ins1> PMID:15020714; ctp<DIIA82> PMID:15020714
- Dhc64C (Dynein heavy chain 64C): Dhc64C<4-19> PMID:15020714
- how (held out wings): how<stru-3R-3> (germline clone) PMID:20362539
- Klp61F (Kinesin-like protein at 61F): Klp61F<06345> PMID:10469596; Klp61F<07012> PMID:10469596
- Nop60B (Nucleolar protein at 60B): Nop60B<DL4> PMID:12645924
- Raf (Raf oncogene): Raf<11> PMID:11048723
- tra (transformer): tra<hs.PM> PMID:10525184
- tsr (twinstar): tsr<1> PMID:10381388

Identifier: FBbt:00004937
Parent terms: is a male fusome; part of spermatocyte
